Curated Gene Ontology annotations of one organism
Evidence codes: ISS sequence or structural similarity

DNA-binding transcription factor activity, RNA polymerase II-specific (molecular function, GO:0000981)
- MYC (Myc proto-oncogene protein): enables, ISS

E-box binding (molecular function, GO:0070888)
- MYC: enables, ISS

protein-containing complex binding (molecular function, GO:0044877)
- MYC: enables, ISS

chromosome (cellular component, GO:0005694)
- MYC: located in, ISS

cytoplasm (cellular component, GO:0005737)
- MYC: located in, ISS

mitochondrial inner membrane (cellular component, GO:0005743)
- MT-CYB (Cytochrome b): located in, ISS

nucleolus (cellular component, GO:0005730)
- MYC: located in, ISS

nucleoplasm (cellular component, GO:0005654)
- MYC: located in, ISS

nucleus (cellular component, GO:0005634)
- MYC: located in, ISS

DNA damage response (biological process, GO:0006974)
- MYC: involved in, ISS

G1/S transition of mitotic cell cycle (biological process, GO:0000082)
- MYC: involved in, ISS

MAPK cascade (biological process, GO:0000165)
- MYC: involved in, ISS

chromatin remodeling (biological process, GO:0006338)
- MYC: involved in, ISS

chromosome organization (biological process, GO:0051276)
- MYC: involved in, ISS

intracellular iron ion homeostasis (biological process, GO:0006879)
- MYC: involved in, ISS

negative regulation of cell division (biological process, GO:0051782)
- MYC: involved in, ISS

negative regulation of monocyte differentiation (biological process, GO:0045656)
- MYC: involved in, ISS

positive regulation of DNA-templated transcription (biological process, GO:0045893)
- MYC: involved in, ISS

positive regulation of epithelial cell proliferation (biological process, GO:0050679)
- MYC: involved in, ISS

positive regulation of fibroblast proliferation (biological process, GO:0048146)
- MYC: involved in, ISS

positive regulation of transcription by RNA polymerase II (biological process, GO:0045944)
- MYC: involved in, ISS

rRNA metabolic process (biological process, GO:0016072)
- MYC: acts upstream of, ISS

regulation of DNA-templated transcription (biological process, GO:0006355)
- MYC: involved in, ISS

regulation of somatic stem cell population maintenance (biological process, GO:1904672)
- MYC: involved in, ISS

regulation of telomere maintenance (biological process, GO:0032204)
- MYC: involved in, ISS

Organism: Tadarida brasiliensis
